GO term: regulation of catalytic activity
Species: Xenopus tropicalis
Database: Gene Ontology annotations
Description: Any process that modulates the activity of an enzyme.
Identifier: GO:0050790
Synonyms: regulation of enzyme activity
Parent terms: is a regulation of molecular function
Child terms with annotated genes: positive regulation of catalytic activity (3); negative regulation of catalytic activity (6); regulation of hydrolase activity (3); regulation of transferase activity (9)
Aspect: biological process
Evidence codes: ISS sequence or structural similarity

Genes annotated directly (1):
- sh3bp4 (SH3-domain binding protein 4): acts upstream of or within, ISS

Further genes annotated to more specific terms (11):
ube2s, smg8, pabpn1, dvl2, cdk12, popdc1, fbxo5, usp44, mad2l2, zfyve28a, zgpat
